ABaraa(WBbt:0006031)
Caenorhabditis elegans, WormEnrichr library Anatomic Associations WormBase 2018

Set type: genes associated with an anatomical structure

Genes (18):
- ceh-16 (Homeobox protein engrailed-like ceh-16)
- ceh-43 (Homeobox domain-containing protein;Homeobox protein ceh-43)
- cnd-1 (Neurogenic differentiation factor 1)
- egl-18 (Putative transcription factor egl-18)
- elt-6 (Transcription factor elt-6)
- inx-3 (Innexin-3)
- mes-3 (Polycomb protein mes-3)
- mrg-1 (Mortality factor related protein 1)
- nhr-2 (Nuclear hormone receptor family member nhr-2)
- pes-1 (Forkhead box protein pes-1)
- plp-1 (Transcriptional activator plp-1)
- ref-1 (Regulator of fusion ref-1)
- scc-1 (Sister chromatid cohesion protein 1)
- sdz-33 (F-box associated domain-containing protein sdz-33)
- sdz-36 (SKN-1 Dependent Zygotic transcript)
- sdz-4 (F-box domain-containing protein)
- sun-1 (Sun domain-containing protein 1)
- unc-40 (Netrin receptor unc-40)
